Organism: Homo sapiens
Source: Rat Genome Database disease ontology annotations
Evidence codes: IAGP association of genotype and phenotype

Genes annotated directly (6):
- AUTS2 (activator of transcription and developmental regulator AUTS2): IAGP from ClinVar PMID:25741868
- RLIM (ring finger protein, LIM domain interacting): IAGP from ClinVar PMID:25741868
- MORC2 (MORC family CW-type zinc finger 2): IAGP from ClinVar PMID:25741868
- MECP2 (methyl-CpG binding protein 2): IAGP from ClinVar PMID:25741868
- CACNA1D (calcium voltage-gated channel subunit alpha1 D): IAGP from ClinVar PMID:25741868
- SURF1 (SURF1 cytochrome c oxidase assembly factor): IAGP from ClinVar PMID:17576681

Further genes annotated to more specific terms (2):
- KDM6A (lysine demethylase 6A)
- KMT2A (lysine methyltransferase 2A)

Disease: paralytic squint
Identifier: DOID:10863
Synonyms: incomitant dissociation; paralytic strabismus
Parent terms: is a strabismus
Child terms with annotated genes: fourth cranial nerve palsy (2)
